GO term: tRNA methylation
Species: Drosophila melanogaster
Database: Gene Ontology annotations
Description: The posttranscriptional addition of methyl groups to specific residues in a tRNA molecule.
Identifier: GO:0030488
Parent terms: is a RNA methylation; is a tRNA modification
Child terms with annotated genes: tRNA nucleoside ribose methylation (5); tRNA N1-guanine methylation (2); tRNA N2-guanine methylation (1); tRNA C5-cytosine methylation (1); mitochondrial tRNA methylation (2); tRNA (guanine-N7)-methylation (2); tRNA C3-cytosine methylation (1)
Aspect: biological process
Evidence codes: IBA biological aspect of ancestor; IEA electronic annotation; IGI genetic interaction; IMP mutant phenotype; ISS sequence or structural similarity

Genes annotated directly (12):
- CG12822 (uncharacterized protein): involved in, IMP PMID:41654963; ISS
- CG4045 (uncharacterized protein): involved in, IMP PMID:39317727; IBA
- CG18596 (uncharacterized protein): involved in, IEA; IBA
- CG18048 (uncharacterized protein): involved in, IEA; IBA
- Nsun2 (NOP2-Sun domain family, member 2): involved in, IMP PMID:29444437; ISS; IEA
- Mettl2 (Methyltransferase like 2): involved in, ISS; IEA
- Trmt6 (tRNA methyltransferase 6 non-catalytic subunit): involved in, IEA
- CG34195 (uncharacterized protein): involved in, ISS; IEA
- CG32281 (uncharacterized protein): involved in, IEA
- Trmt61 (tRNA methyltransferase 61): involved in, IEA; IBA
- Trm7-32 (tRNA methyltransferase 7-32): involved in, IGI with UniProtKB:P38238 PMID:25404562
- Mt2 (Methyltransferase 2): involved in, IMP PMID:16424344; IMP PMID:29444437

Genes annotated directly: involved in, IBA (5):
CG17807 CG18528 CG33172 CG9386 fid

Further genes annotated to more specific terms (8):
- THADA (THADA)
- Trm1 (tRNA methyltransferase 1)
- CG8097 (uncharacterized protein)
- Trm7-34 (tRNA methyltransferase 7-34)
- rswl (roswell)
- CG3368 (uncharacterized protein)
- CG14618 (uncharacterized protein)
- wuho (wuho)
